# nucleus accumbens, left

Organism: Homo sapiens
Source: Harmonizome dataset Allen Brain Atlas Adult Human Brain Tissue Gene Expression Profiles
Set type: tissue
Association: gene-tissue associations by differential expression of gene across tissues
Measurement: gene expression by microarray

High expression (1115):
SBSN, SLC9A7, TMEM94, DRD3, KLF5, NR1I3, NNAT, DOCK11, ADK, KCNJ5-AS1, NPPB, SPATA1, BLCAP, RPF1, SLK, DTNBP1, THRA, TRAIP, ALG9, DIO3OS, TMEM272, MACROD2, TLE4, GPR6, IDNK,
TRIM71, CARHSP1, DCLK3, SH2D5, PDYN, PNMT, PLB1, RAP1GAP, UCHL3, FOXO1, LOC399815, OCA2, CCDC196, P2RY1, LAMP5, TMEM91, PDGFRL, CALHM6, TAMM41, KCNJ1, PPP1CB, ADISSP, ZNF516, SMARCD3, NCDN,
C8orf48, SYNPR, SIRAL1, AMPD2, COCH, RACGAP1, PJA1, ULK1, PTPN5, DCTN1-AS1, CNTNAP3P2, LINC00239, CCDC77, ANKRD20A13P, TRIM66, H1-9P, MEIS2, RCN1, FBXO3, ALKAL2, ANKRD20A5P, ECI2, CNTNAP3, ANKRD30BL, RESP18,
KCNA4, CD8A, RHOJ, RNF32-DT, TMEM158, DGKK, GSTM2, CNMD, KCNN4, SESN3, BCL2L10, DGAT2, FAT3, KIF22, MAT1A, ALKBH8, ANKRD20A3P, WFS1, INTS7, GNAL, ANKRD20A11P, ARPP21, RPSAP15, TTC22, DKK3,
C6orf141, TRIQK, PENK, RPS27, GTF2H5, MAN1A1, TMEM45A, MZT1, RARB, IGSF22, OVCH1, MTHFD1, SLC32A1, SERTAD4, PIK3C2A, HTR1D, PRSS35, CMKLR2, C11orf97, SEZ6, KLHL35, NPY5R, BATF3, TSPYL5, BSPRY,
SLC4A4, LRMDA, PPP1R7, COL1A1, RUNDC1, WDHD1, HTR4, TBC1D28, PABIR3, FAM162A, ZDBF2, HTR2C, WNT10A, TK1, MAP3K5, RGS20, OSBPL8, NSG2, ZNF710, CFAP68, TRIML2, EDEM1, NETO2, RPL27A, BCR,
GAD2, LDAF1, UPB1, SORCS3, ANKRD20A9P, TNIK, RNF150, MN1, PLPPR1, ABHD17C, VWDE, CABLES1, SLITRK2, KL, F12, TOMM70, ZC3H12C, SOWAHA, LOC729722, PLA2G10, DPY19L2P3, FBLN5, PDE7B, ANKRD20A8P, CDIN1,
CDHR1, PPM1N, CCDC88C, FRRS1L, LOC389834, YJEFN3, ADCY5, HS6ST2, SH3RF2, DIAPH2, DRD1, GSTM3, DAW1, MMD2, B3GNT2, SMKR1, PCDHB5, EEF1A1P24, OBSCN-AS1, SLC38A6, CHMP3, SYNDIG1L, CRYBG3, ZNF473CR, GNG7,
DLL3, ZNF667, TBC1D26, SHCBP1, G2E3, PMEPA1, METTL8, LRRC56, HSPBP1, MMAA, FOXP1, TMTC1, OPN4, FAM149A, PTGIS, YPEL1, MYB, SFN, RGS9, GPR149, KPRP, DACT2, ZMYM6, SLMAP, LRRC37A6P,
ASB9, H2AJ, THBS3, ADORA2A, PRB1, LINGO3, LINC01551, SPEF2, PABPC1L, ADRA2C, PWWP2B, FIG4, CMPK2, C10orf67, KCTD4, TBC1D10C, CACNG1, WDR27, PDE10A, PRKCH, ANO3, CPO, TSPYL2, CCNO, CLDN12,
STRIP2, SOX1, FSIP1, MRAS, ERMAP, PDE1B, RIC8B, PHLDB3, GPR137B, DRD2, TDRD12, WNT2B, PPP1R1B, TMEM131L, MYL6B, SLC16A8, SIPA1L1, GOLT1A, LRRN3, INTU, TDRD9, MGC2889, ALB, HEBP1, HEY1,
PCDH10, B3GALT5-AS1, MPPED2, KCNIP2, KIF24, HEXB, ZNF732, FBXO46, PRR19, SLC25A30, KCNIP1, RPLP1, RAB40B, DTWD1, NUDT17, SCIN, PIANP, SPMIP6, GPR52, LOC647030, DCHS2, VRK1, PCP4L1, TTC28, RGS14,
SEMA3A, ACR, ZC3HAV1L, SSBP4, ZNF883, PDZD2, CCR7, LRPAP1, ANKRD36BP2, EEF1A1P12, POU3F1, WNT6, RPSAP9, DDX54, CDH11, EEF1A1P9, ARL2, SMOC2, DIAPH1, RAMP1, ANGEL2, DGKB, ANKRD30BP2, IL17RA, PKIA,
TTC12, CCDC6, NUCB2, DBF4, RASD2, SLC4A3, ARMC2, RASGRP2, PPIL6, LPL, FBXL21P, PASK, SIK3, GSTM2P1, ADRB1, CANX, PPP1R1A, UTP25, KICS2, PCDHB6, DCDC1, TCAF1, GPR88, USP25, DLX6,
CFAP96, CA12, ITM2C, TPD52L1, SFTPD, ZMAT2, CHST15, GABRB1, CDK17, RIPOR2, PATE2, BCL11B, S100Z, TDRD5, GABRA4, RBM20, LRRC10B, LOC643923, RDH10, DYDC2, NDUFAF8, SPRY1, LOC400684, ECPAS, H2BC12,
TLNRD1, ARHGEF17, ANKRD45, LOC100294362, TPT1P9, RUBCN, GUCY1A1, ABI3BP, MAPK4, CFAP69, HYDIN, KTN1-AS1, EML1, ANKRD34B, MYF6, TCTN1, DNAH6, ZMYND10, DIO3, SAMD13, ASCC3, CCDC169, RANGRF, RSPH1, PCDHGA1,
SYTL5, LOC100289058, DHRS4, UTP23, PHF21B, EMC3-AS1, GUCY1B1, BTG3, PARS2, HSPB9, RPRML, ABCA1, ELMOD1, TMEM231, FTCDNL1, MECOM, DAPK1, RPS6KA6, ACVR1C, TMEM74B, EYA1, GPC5, MXRA7, SAXO4, EIF2AK4,
SERPINI2, RPS20, UTRN, ABLIM2, ZC2HC1C, FAM95C, OTOF, PDPK1, PSMG4, ANKRD19P, ONECUT2, SIX3, PDGFC, PPP1R9A, RIMBP3, SPRED1, CPNE5, DYNC2LI1, SLC1A2, LOC441052, TMPRSS6, ADAR, TAF7L, KCNH4, RAB40AL,
INHA, CAMKV, PELI1, SEM1, RBBP7, GPR155, FOXD4L4, ANKRD26, NBN, MERTK, FNBP1L, TEX15, ADCY3, RINL, SORBS1, EGLN1, TNNC2, SOHLH2, SERP1, ARMH1, SH3YL1, EEIG1, ZNF395, PPP1R8, CCDC30,
RANBP3L, LOC100131532, ONECUT3, BAIAP2, ERICH5, FAM120A, ALG8, RALGPS2, REM2, PTPDC1, TRPS1, PKP2, TUSC3, DNAH2, HLCS, RAD54L, PPP1CA, ABHD1, PALS2, ACTN1, FAM184B, SH3BGR, KCNAB1, ZNF831, BBS2,
IGFBPL1, IFT43, RAB34, ERICH4, RIDA, ACTN2, GABPA, LOC100294033, C5, PRKACB, DNPH1, BMP6, FLJ44635, CENPS, STOM, VSIG1, MGC45800, DGKH, SEL1L2, CFAP251, ANO2, PLCB2, MAPKAP1, PHLDA1, HTR3A,
NUDT1, HTR7P1, ADGRV1, LRRC34, PMM2, GAR1, METTL9, ST8SIA3, PABPC1, NTSR2, PRDM16, USP37, HSPH1, CTXN1, TOMM34, ARHGAP6, ARHGEF26, FAM171A1, ZFP37, MED9, E2F5, NIPAL1, APOC1, CDR2, MAD2L1,
DNMT3A, KLHL25, LRP12, MEIG1, TEX9, MLF1, KRTDAP, ABAT, DPP7, LPIN2, LTB4R, ADAMTS19, DPY19L2P4, DDO, LINC00158, STK26, HSD17B6, IGF2BP3, PHACTR1, GEN1, PCDH11X, MINDY4, B3GALT1, ABI2, TTYH1,
SGIP1, VAX1, TP53BP2, FGFR3, CDH4, SLC34A1, FKBP1A, GP1BB, C8orf44, ERLIN1, NDN, NUDT11, RD3, C22orf31, C1QTNF4, SPON1, PEG10, PTPN7, KREMEN1, FRA10AC1, PRB2, PCNX1, EPHA7, H4C16, C6orf118,
OPHN1, NIFK, RNF7, NT5C3B, SFXN4, FLACC1, NEK10, LDAH, STRN, NCAN, AIFM2, ENTPD3, SAYSD1, POLR3B, EMX2OS, HACD2, AP5S1, SLX4IP, TMEM120B, GABRA5, HACD4, TTC21A, GPD2, RNPC3, GSKIP,
UBQLN2, LOC389607, TOR3A, RBM12B-AS1, TRAF3IP2-AS1, FHDC1, IGSF5, CRYM, STON2, NOMO1, CFAP47, AKAP5, ZNF736, GARIN1A, CHST11, CREBL2, SUCO, OPRK1, MSH3, AGFG2, LMLN, RNF217, CCDC39, DDX4, CFTR,
RABEPK, NAF1, CLIP4, MGAT4A, MIMS2, TRERF1, DENND1B, CLVS1, RHPN1-AS1, CARNMT1, SPATA13, DGKI, RAB9B, TRAF3IP2, WBP1, ITFG1, NEBL-AS1, MSANTD1, LOC100129034, ZNF185, PRKAG2, MORN2, SUSD4, PACRG, RAPGEF1,
RYR3, ETNPPL, HTR1B, JAKMIP1, UBR5, DOCK4, STIM2, LDB1, CD247, SMIM30, DDX28, NSMCE4A, FAM86DP, TMEM254, ACTR3BP2, ARHGEF19, ANKDD1A, ZNF649, LRRC43, SLC26A8, ALDH5A1, EFHC1, KLF15, DPH5, CTPS1,
ALMS1P1, DLX5, TIGD1, CREM, SLC60A2, PCDHB17P, CCNI2, ADAMTS3, ANKRD20A12P, PIWIL4, N4BP2L2, GPAM, HES5, RWDD3, SNRPA, GRB10, UBR7, SLC8A1, ZSWIM6, PCP4, RBM43, RIIAD1, ME3, ZNRF2P1, NWD1,
BMPR1B, HTR6, DCT, LRRC7, CALCOCO1, DHRS4L1, ATP8A1, CCDC7, ACOX1, GMDS, MDN1, KDM5B, ABCB6, MIR9-1HG, HUWE1, RYR2, SLC35D1, OTUD4, PPP3CA, FLJ38379, FZD4, SHISA7, AK8, ZCWPW2, GSTM1,
RAI1, SLC27A5, ASAP2, PTPRO, CT45A1, KCNN3, THNSL1, LYAR, RPS19, SORCS2, PCNT, MRPL35, RIMS2, WIPF3, ZNF615, ARAP2, KHDC1L, PNO1, CDO1, NECAB2, CHST2, MMD, DGLUCY, PTPN13, TBC1D8B,
IKBIP, SLC2A12, KLHL13, FNDC3A, CYP4F35P, NPAS4, CERT1, CACNA1E, C8orf88, ATE1, MAPK1, CENPO, CENPK, HSP90B1, CUL4B, APOE, CFAP184, DBN1, INSYN2A, SNTA1, RABL2B, GLG1, LOC283701, ILF3-DT, LOC389895,
SOX9, ARMH3, CFAP91, RSPH4A, FRG1, NR1H3, ECD, AK7, CACNA2D3, LGI1, NKAIN3, DOCK7, RPSAP52, PPP2R2A, GABBR1, LINC00319, CCPG1, RBP4, COPS6, EPHA6, POC5, ANKRD20A7P, RPL32, ERICH3, SIRT3,
POTED, ZMYND11, NSA2, SMPD3, TMEM181, DCC, LOC100289026, PPIL4, ELAPOR1, ACTR3C, ASPHD2, RGS2, DUT, CFAP58, ACTR3B, PIGB, RSPH14, EIF4A1, ZMAT1, DNAAF10, POTEI, B3GLCT, KCTD17, TMEM67, GRIP1,
TPT1P4, KIF27, WDPCP, FTO, TMEM47, TBL1Y, DACH1, EPHA10, TRIM51EP, MCTP2, TENT2, ODR4, SGK3, GAS2L2, MAGEL2, MYO9A, ELP2, TRIM49, HES4, TNFSF13, POU3F3, LOC729683, GAD1, CFAP43, SSBP1,
FAM90A1, SLC22A3, ALDH6A1, CHM, CWC27, EEF2KMT, S100A9, SLITRK6, FRS2, TAC1, FBH1, SSR4P1, SMYD5, MTHFD2L, ANKRD13A, PON2, LRRIQ1, LRRTM3, CAMKMT, LACTB, TTC23L, LOC643630, CFAP70, RIOX2, THADA,
IRAK1BP1, LOC441204, RRP1B, PAPLN, ASIC1, PTPN11, ACBD7, CRLF1, BRWD1, AP1S3, RPA4, TOGARAM1, GRAMD2A, SORCS1, SRI, SHBG, MOV10, IDH2, PARD3, BATF, MCOLN3, NEK6, KLB, ZNF770, EGFR,
TLE1, FKRP, SNHG32, NOG, AKAP13, MIA3, SLC15A2, TRIB1, TESC, FHIP2A, R3HDM4, AP1AR, MORN5, MAN1A2, RPL14, ZWILCH, EIF4E3, UGT2B17, RNASEH2B, PYGL, CSMD3, PPP2R5A, ZMYM2, VIM, DCK,
CORT, DLG3, CRIPAK, SLC4A11, SSR2, ZSCAN5A, METTL26, AOC2, ZBED11, EIF3H, CYP46A1, PFN3, GLUD2, CSNK1G1, MTFR1L, EPB41L4B, LNP1, KIAA0753, LINC02880, THBS4, COX7A2L, EFEMP1, CEP89, PDCD1, MTRES1,
KCNA5, CLXN, ARPC3, SMIM11, RPL4, PCDH11Y, TANK, GPR160, NSUN7, ZFP69B, GRAMD1C, TTC8, CYP4F11, DPY19L3, MINK1, RADX, GLI2, ATP10D, TMT1A, DIP2C, DSEL, RSAD2, GGTA1P, FAM133A, TMEM219,
ROPN1B, DRC2, DMGDH, NDUFS8, FHOD1, ERBB4, TNFAIP2, SEMA4A, SRM, CASTOR1, PMS2P2, WIF1, CDC40, PCSK1N, PITPNC1, LONRF2, ODAD4, BBS12, RPSA, POFUT3, CFAP210, KCNE3, CPE, TMEM238, PACS1,
IL33, TMPRSS5, FTL, ALG1, PTBP3, KCNG3, EEF1A1, GPR139, DCLK2, WDR44, ISL1, IRX6, RXRG, LOC145837, DUS4L, KCNK2, AKAP11, GINS3, PCDHGA12, RASGEF1A, CRABP2, CFAP276, RPL31P11, RAB11FIP2, SLC7A11,
PLPP3, PALLD, RNF5P1, SAXO2, MAGED4B, ATXN3, DNAAF11, PRMT8, TMEM100, DIRAS3, NEDD4L, KIF20B, PXYLP1, B9D1, GLT8D2, GRID1, DDIT4L, RERG, SLC13A5, APOC2, RPS6KA5, RPS2P32, SLC25A37, HCG4, KIRREL3,
TBC1D14, HAX1, ARHGAP20, PINLYP, BIRC3, NRN1L, PHF21A, SLC1A3, ADHFE1, SOX11, NOS1, GDF15, ACRV1, F3, C4orf50, CCDC122, HCFC2, PTGR2, ZMYM3, PACRGL, EFNB3, NPNT, WNT10B, BBOF1, APLF,
USP17L8, ANKS1B, MR1, TBC1D32, RGS8, LOC440934, WDR3, CCDC47, MFSD6L, KHDRBS2, PRXL2C, KLHL2, NDUFAF2, ZNF714, TOMM7

Low expression (482):
INSIG1, SHMT2, LDLR, CXXC5, NGLY1, FAM241A, PLCD3, BTBD3, ZSCAN16, FBXO27, SLX1A, EMB, RMC1, MSANTD4, COMMD5, APOL2, RASA3, EIF4G2, GRP, SLC35C1, RAD51C, PDP2, MAP1LC3B, LAMA5, C1orf174,
EPB41L3, RASIP1, MAPK8, GEMIN7, TMEM45B, MICALL2, INAFM1, SNX8, CEP63, MYO19, ARHGAP22, ANKRD9, FLOT1, SIDT1, ILK, PSMC2, RDH11, AGTPBP1, TUBA1C, TNFRSF11B, FUT1, UBA1, TMEM65, ANTKMT, SEPTIN9,
KLF11, HR, NUDT16, CDC42, NECTIN1, CARD19, SPAG4, RNF182, LYNX1, ST3GAL6, STPG1, POFUT4, SEMA7A, EPDR1, NXPH3, SH2D3C, ALS2CL, DEF8, ADRA2A, YWHAQ, CDC42SE1, LINC00294, CTNNBIP1, OPTN, PLA2R1,
EFR3A, RAB37, TBK1, DPYSL2, CKAP4, TRIM2, AKR1C1, CLASP2, RAB33A, NOL3, TMEM184C, OCEL1, OXR1, MAP3K6, THAP8, DBI, OTUD1, C2CD4D, MLPH, EXD3, NRN1, CA13, FLT3, NALF1, SCPEP1,
VPS8, CISD2, RTBDN, NKPD1, KIAA2013, PGAP4, PIK3CD, FDFT1, CCM2L, BNIP3, SEC61A2, GAREM1, QSOX1, TNFRSF21, GPSM1, ALDH1A1, GNL2, TUBA3D, MMP15, SNX30, STMN4, CPEB1, PRKAR2A, LIMK1, TFRC,
STK39, EFCC1, TMEM169, ASB13, CA10, METTL22, EEA1, KCNJ3, PDIA4, ARL4C, ITGA11, MTRF1L, SLC2A6, NFE2L3, SMYD2, AHNAK2, GALNT9, CTHRC1, IFITM10, DEPTOR, KNDC1, ACER2, SMPDL3A, SNX14, PAIP2,
SLC27A4, PPP1R13L, MEGF9, GBE1, HDHD2, PPM1E, MGST2, PRDM8, UBE2Q2, SPHAR, KCTD20, PCDH12, COL6A1, ZNF347, TMEM108, BBC3, EAPP, TRPV2, PALM3, BEAN1, WNT5A, MYC, ACAT2, RCCD1, ZSCAN9,
RPS19BP1, NCOA3, BBS7, ADCYAP1, MAP2K6, ESYT1, MAP1LC3BP1, CEBPG, ELAVL4, SPHK2, IDI1, GOSR2, ONECUT1, MCUR1, CCDC125, NR2F2, SLCO4A1, RASSF3, TSC22D3, CORO1C, RANBP1, PRR4, TRADD, MED8, NQO2,
BCL3, UNC5B, SETD7, RET, KIF26B, PPP4R2, NSUN4, TOM1, EHD4, TINF2, CCDC136, TMEM14C, PRSS2, PRR3, TP53I11, STMN1, LSM11, CNTN6, ABCA9, FRMPD1, IGDCC3, HSD17B11, RABIF, GPR68, ELL2,
TCEAL7, ATF4, TMEM184B, TRIM65, DAAM1, UBE2F, ARHGEF1, CDADC1, FAM220A, ANK1, AFF2, KCNQ1OT1, SHD, PPP5C, SPOCD1, MVK, TUBAP2, STRIP1, ARHGAP9, BICD1, TESK2, TMEM141, SLC11A1, HS3ST1, COPS5,
RAB14, PLPP7, GALNT12, SLC4A8, CCDC184, P4HA2, ELAVL2, MIGA2, DPY19L1, LRFN1, DOCK9, COL6A2, HDAC9, ELOVL6, GFER, RFX5, DSCC1, RASGRF1, DEPP1, TRPC5, FANCE, TMPO, SMIM29, SNED1, GNPAT,
RBP5, GRIN2D, PIM1, MAST1, PYM1, EIF4E1B, GSK3B, YPEL4, TBC1D7, SLC25A36, GPD1, AK1, SULT2B1, GNE, RAMP3, GARRE1, CES2, MAGIX, MRPL21, SPINK8, EFHD2, TSLIG3A, SLC9D1, LITATS1, RETREG1,
MPP2, TTC9C, HAPLN4, FRMD6, METTL21A, SNX24, GNG13, SEPTIN6, RNF168, SNCB, KRT17, SLC38A5, CLCN6, ZDHHC14, RIOK3, FXYD2, CA4, HDAC5, GABBR2, PDLIM2, PHACTR2, FNDC11, TUBB7P, MAST2, LNPK,
FIBP, P2RX4, STMN2, AFAP1L1, NANOS3, ANKRD34C, TUBA4B, PCSK7, RABEP2, EIF2B2, IRAK1, APBB3, PHYHIPL, CCDC167, USH1C, DCPS, PFN1, ARHGEF11, EPHA5, SC5D, TUBA1A, TRAK1, METTL17, ALDH1L2, RARS2,
KCNMB2, ASL, LOC729164, MED4, MCRIP1, GRPEL2, MIDN, P2RX6, PCBP4, LOC151174, BDKRB2, SLC7A5, TUBA1B, ABHD11, ELAVL3, GLRX, MAP4, ITGA8, NCK2, NARS1, LIN52, CCDC186, FDPS, FNDC10, YIPF2,
AFAP1L2, TUBA4A, CAMK2N2, ST3GAL4, SERPINB9, STAM, RTCA, PODXL2, SYT13, HDAC8, LOC645181, FKBP4, EBLN2, SYNDIG1, AP1M1, AP2A1, KCNC4, MAGI3, PTPRU, ZYX, PSMC1, BPGM, SLC43A2, LAG3, FGF18,
DCUN1D5, TRIM13, NPPC, IDH1, POLR3G, NR2F1, SVBP, SLC39A7, MTHFD2, UCK2, SVEP1, LRFN2, EIF1AX, ZNF470, KRT86, CHP1, PROCR, HAUS2, SREBF2, MAP1B, ID3, DES, CYP2U1, RRP36, TMIE,
ADCY8, COA4, TPGS2, MAP4K2, SLC9B2, PLA2G4A, TRIM3, PTS, NMB, TUBG1, MAP1LC3A, CLUL1, LUM, SKIC3, DYNC1LI1, NSMCE2, EML2, RGS3, DQX1, CBLN2, PRKACA, ASTN2, GPR161, MTMR14, ZNF124,
GEMIN6, FBLN7, FRS3, APOO, AMPH, ITPRIPL1, RUSC1, STX12, GNAI1, RRAD, CDK14, SRPK3, RBX1, AKR1C4, CEMIP2, DNM3, SNX4, MLLT11, TNR, SYP, THAP7, ACTR6, TM6SF1, MED20, EMC6,
MAGI1, GNAI3, HECA, TMEM97, TMEM230, GOPC, TCEAL9
